Flushing
Homo sapiens, DisGeNET, curated associations

UMLS: C0016382
Class: Sign or Symptom

Associated genes (6):
- ALDH2 (aldehyde dehydrogenase 2 family member): score 0.40; CTD; 1 papers
- HCAR2 (hydroxycarboxylic acid receptor 2): score 0.36; CTD; 1 papers
- VIP (vasoactive intestinal peptide): score 0.31; CTD; 1 papers
- OXT (oxytocin/neurophysin I prepropeptide): score 0.30; CTD; 1 papers
- PTGS1 (prostaglandin-endoperoxide synthase 1): score 0.30; CTD; 1 papers
- TPSAB1 (tryptase alpha/beta 1): score 0.30; CTD; 1 papers
